Relations of Homo sapiens RIBC2 in curated interaction databases, through Pathway Commons

RIBC2 interacts with AP2B1 (IntAct/BioGRID/HPRD) [PMID 16189514]; ATRIP (IntAct/HPRD) [PMID 16189514]; BEGAIN (IntAct/BioGRID/HPRD) [PMID 16189514]; BMI1 (IntAct) [PMID 34316702]; BTN2A1 (HPRD) [PMID 16189514]; CCDC85B (IntAct/BioGRID/HPRD) [PMID 16189514]; COPS6 (IntAct/BioGRID) [PMID 21145461]; DDX39A (BioGRID) [PMID 32393512]; EFEMP2 (IntAct/BioGRID/HPRD) [PMID 16189514]; FSBP (BioGRID) [PMID 16189514]; GFAP (IntAct/BioGRID/HPRD) [PMID 16189514, 31515488]; GTPBP3 (IntAct/BioGRID/HPRD) [PMID 16189514]; HOOK2 (IntAct/BioGRID/HPRD) [PMID 16189514]; JUP (IntAct/BioGRID/HPRD) [PMID 16189514]; KRT15 (IntAct/BioGRID/HPRD) [PMID 16189514]; LRP2 (IntAct/BioGRID) [PMID 28514442, 33961781]; MTUS2 (IntAct/BioGRID) [PMID 16189514]; NINL (IntAct/BioGRID) [PMID 16189514]; NRBP1 (IntAct/BioGRID/HPRD) [PMID 16189514]; PJA1 (IntAct/BioGRID/HPRD) [PMID 16169070]; PRDM4 (HPRD) [PMID 16189514]; RAD54B (IntAct/BioGRID/HPRD) [PMID 16189514, 31515488]; RIPK4 (BioGRID) [PMID 29435596]; RPL18A (IntAct/BioGRID/HPRD) [PMID 16169070]; SARAF (IntAct/HPRD) [PMID 16169070].
RIBC2 interacts with SNRPA1 (IntAct/BioGRID) [PMID 30021884]; TEX11 (IntAct/BioGRID/HPRD) [PMID 16189514]; TRAF2 (IntAct/BioGRID/HPRD) [PMID 16189514]; TREX1 (BioGRID/HPRD) [PMID 16189514]; TRIM23 (IntAct/BioGRID/HPRD) [PMID 16189514]; TRIM24 (BioGRID) [PMID 31753913]; TRIM37 (IntAct/BioGRID/HPRD) [PMID 16189514]; USHBP1 (IntAct/BioGRID/HPRD) [PMID 16189514]; VIM (IntAct/BioGRID/HPRD) [PMID 16189514]; VIRMA (BioGRID) [PMID 29507755]; YBX1 (IntAct) [PMID 22118625].